mRNA transport (GO:0051028)
Drosophila melanogaster, FlyEnrichr library GO Biological Process 2018

Set type: genes annotated to a Gene Ontology biological process

Genes (32):
- tex (tex)
- thoc5 (thoc5)
- tho2 (tho2)
- Nup107 (Nucleoporin 107kD)
- ncd (non-claret disjunctional)
- Nup75 (Nucleoporin 75kD)
- Nup133 (Nucleoporin 133kD)
- sqd (squid)
- CG7907 (uncharacterized protein)
- Hel25E (Helicase at 25E)
- tsu (tsunagi)
- Arc1 (Activity-regulated cytoskeleton associated protein 1)
- mago (mago nashi)
- DCTN2-p50 (Dynactin 2, p50 subunit)
- DCTN1-p150 (Dynactin 1, p150 subunit)
- alphaTub67C (alpha-Tubulin at 67C)
- Fmr1 (Fragile X messenger ribonucleoprotein 1)
- PCID2 (PCI domain-containing protein 2)
- CG10466 (uncharacterized protein)
- Nup160 (Nucleoporin 160kD)
- egl (egalitarian)
- CG18178 (uncharacterized protein)
- thoc7 (thoc7)
- sbr (small bristles)
- Dlic (Dynein light intermediate chain)
- Slbp (Stem-loop binding protein)
- Hpr1 (Hpr1)
- BicD (Bicaudal D)
- Cbp80 (cap binding protein 80)
- xmas (xmas)
- mbo (members only)
- e(y)2 (enhancer of yellow 2)
